Organism: Xenopus laevis
Source: Alliance of Genome Resources disease annotations
Evidence codes: IEA electronic annotation

Associated genes (1):
- dalrd3.L (DALR anticodon binding domain containing 3 L homeolog): implicated via orthology, IEA based on DALRD3 (Hsa)

Disease: developmental and epileptic encephalopathy 86
A developmental and epileptic encephalopathy characterized by severe and persistent seizures associated with EEG abnormalities beginning in the first few months of life, global developmental delay, severe motor deficits, dystonic movements, and dysmorphic facial features that has material basis in homozygous or compound heterozygous mutation in the DALRD2 gene on chromosome 3p21.31.
Identifier: DOID:0112220
Synonyms: DEE86; early infantile epileptic encephalopathy 86; EIEE86
Parent terms: is a early infantile epileptic encephalopathy; is a autosomal recessive disease; is a developmental and epileptic encephalopathy
